Organism: Mus musculus
Source: miEAA, TransmiR Transcription factors precursor

microRNAs (13):
mmu-mir-6965, mmu-mir-7091, mmu-mir-101c, mmu-mir-6236, mmu-mir-7070, mmu-mir-7b, mmu-mir-692-3, mmu-mir-692-2, mmu-mir-6952, mmu-mir-1938, mmu-mir-1947, mmu-mir-1894, mmu-mir-6899

microRNA set: Leo1
